increased glutathione hydrolase activity
Schizosaccharomyces pombe, PomBase single-locus phenotype annotations

A molecular function phenotype in which the observed rate of glutathione hydrolase activity is increased.

Identifier: FYPO:0006090
Parent terms: is a increased catalytic activity; is a abnormal glutathione hydrolase activity

Genes whose perturbation gives this phenotype (2):
- ggt1 (gamma-glutamyltranspeptidase Ggt1): ggt1+ (wild_type, Overexpression, Enzyme assay data) PMID:15052323
- ggt2 (gamma-glutamyltranspeptidase Ggt2): ggt2+ (wild_type, Overexpression, Substance quantification) PMID:15920625
